Relations of Homo sapiens KCMF1 in curated interaction databases, through Pathway Commons

KCMF1 interacts with A1BG (IntAct/BioGRID) [PMID 28514442, 33961781]; ABHD10 (IntAct/BioGRID) [PMID 25582440, 26186194, 28514442, 33961781]; ACE2 (BioGRID) [PMID 34709727]; ACOT9 (BioGRID) [PMID 25582440, 33961781]; ALDH3B2 (BioGRID) [PMID 33961781]; AURKB (IntAct/BioGRID) [PMID 32707033]; BCR (IntAct/BioGRID) [PMID 32707033]; BUB3 (BioGRID) [PMID 29511261]; BYSL (BioGRID) [PMID 22863883]; C1orf115 (BioGRID) [PMID 33961781]; CAPN10 (BioGRID) [PMID 33961781]; CD96 (BioGRID) [PMID 26186194]; CDRT15P3 (BioGRID) [PMID 33961781]; CEP85 (IntAct/BioGRID) [PMID 26186194, 28514442, 33961781]; CFC1 (BioGRID) [PMID 33961781]; CHIA (BioGRID) [PMID 26186194]; CLEC2D (BioGRID) [PMID 33961781]; CLEC4D (BioGRID) [PMID 34709727]; CLEC4E (BioGRID) [PMID 34709727]; CPSF1 (BioGRID) [PMID 29511261]; CPSF7 (BioGRID) [PMID 33961781]; CST9 (IntAct/BioGRID) [PMID 26186194, 28514442, 33961781]; CTSL (BioGRID) [PMID 34709727]; CUL3 (BioGRID) [PMID 35563538]; CYLD (BioGRID) [PMID 31067453].
KCMF1 interacts with EDA (BioGRID) [PMID 26186194]; EGFL7 (BioGRID) [PMID 33961781]; EGLN3 (BioGRID) [PMID 26972000]; EIF3L (BioGRID) [PMID 22863883]; ELFN2 (BioGRID) [PMID 33961781]; ELMO3 (BioGRID) [PMID 33961781]; ELP2 (BioGRID) [PMID 33961781]; EMID1 (BioGRID) [PMID 33961781]; EMILIN1 (BioGRID) [PMID 33961781]; EPHA7 (IntAct/BioGRID) [PMID 35384245]; FAM83D (BioGRID) [PMID 29511261]; FBXW5 (BioGRID) [PMID 33961781]; FLNC (BioGRID) [PMID 22863883]; FOXK1 (BioGRID) [PMID 33961781]; FSTL4 (IntAct/BioGRID) [PMID 28514442, 33961781]; GOLGA2 (IntAct/BioGRID) [PMID 29568061, 33961781]; GPIHBP1 (BioGRID) [PMID 33961781]; GRK5 (BioGRID) [PMID 22952844]; HDLBP (BioGRID) [PMID 22863883]; HERC1 (BioGRID) [PMID 22863883]; HMMR (BioGRID) [PMID 29511261]; HSPA8 (IntAct/BioGRID) [PMID 29568061]; HSPB1 (IntAct/BioGRID) [PMID 25277244]; IDH2 (IntAct/BioGRID) [PMID 26186194, 28514442, 33961781]; IFITM1 (BioGRID) [PMID 34709727].
KCMF1 interacts with IFITM3 (BioGRID) [PMID 34709727]; IKBKG (BioGRID) [PMID 22863883]; IL25 (BioGRID) [PMID 33961781]; IMMP2L (IntAct/BioGRID) [PMID 31617661]; INSIG1 (BioGRID) [PMID 30581143]; KIDINS220 (BioGRID) [PMID 29511261]; KLF16 (IntAct/BioGRID) [PMID 35140242]; LY6G5C (BioGRID) [PMID 33961781]; LYPD6B (BioGRID) [PMID 33961781]; MCC (BioGRID) [PMID 33961781]; MDK (BioGRID) [PMID 33961781]; MED20 (IntAct/BioGRID) [PMID 25281560]; MIGA2 (BioGRID) [PMID 33961781]; MIOX (BioGRID) [PMID 33961781]; MRS2 (IntAct/BioGRID) [PMID 26186194, 28514442, 33961781]; NIPSNAP1 (BioGRID) [PMID 25582440]; NIPSNAP3A (IntAct/BioGRID) [PMID 25582440, 26186194, 28514442, 33961781]; NKAPD1 (BioGRID) [PMID 29511261]; NR2C2 (BioGRID) [PMID 30463901]; NUDT21 (BioGRID) [PMID 29511261]; NUP188 (BioGRID) [PMID 25582440]; NUP214 (BioGRID) [PMID 25582440]; NUP93 (BioGRID) [PMID 25582440]; OGT (BioGRID) [PMID 25582440]; OR52B2 (BioGRID) [PMID 33961781].
KCMF1 interacts with PABPC4 (BioGRID) [PMID 29511261]; PAK4 (IntAct) [PMID 29100370]; PARP1 (BioGRID) [PMID 35013556]; PLEKHA4 (BioGRID) [PMID 31091453]; PNO1 (BioGRID) [PMID 22863883]; POGLUT1 (BioGRID) [PMID 26186194]; POU5F1 (BioGRID) [PMID 26687479]; PPM1M (BioGRID) [PMID 33961781]; PRCP (BioGRID) [PMID 25582440]; PRKN (BioGRID) [PMID 35256949]; PSMC1 (BioGRID) [PMID 22863883]; PSMC5 (BioGRID) [PMID 22863883]; PSMD11 (BioGRID) [PMID 22863883]; PSMD12 (BioGRID) [PMID 22863883]; PSMD13 (BioGRID) [PMID 22863883]; PSMD3 (BioGRID) [PMID 22863883]; PSMD7 (BioGRID) [PMID 22863883]; PSMD8 (BioGRID) [PMID 22863883]; PTPN14 (IntAct) [PMID 22810586]; PTX3 (BioGRID) [PMID 33961781]; PYM1 (BioGRID) [PMID 22863883]; QARS1 (BioGRID) [PMID 25582440]; RAPSN (BioGRID) [PMID 33961781]; RASSF10 (IntAct/BioGRID) [PMID 24366813]; RASSF9 (IntAct/BioGRID) [PMID 24366813].
KCMF1 interacts with RCC2 (BioGRID) [PMID 29511261]; RGS4 (BioGRID) [PMID 34893540]; RHOF (BioGRID) [PMID 31871319]; RPL13 (BioGRID) [PMID 29511261]; RPL35 (BioGRID) [PMID 29511261]; RPL35A (BioGRID) [PMID 29511261]; RPL6 (BioGRID) [PMID 29511261]; RPLP0 (BioGRID) [PMID 29511261]; RPLP0P6 (BioGRID) [PMID 29511261]; RPS13 (BioGRID) [PMID 22863883]; SARS2 (IntAct/BioGRID) [PMID 25582440, 26186194, 28514442, 33961781]; SEPSECS (BioGRID) [PMID 35831314]; SERINC5 (BioGRID) [PMID 35474067]; SOX2 (IntAct/BioGRID) [PMID 23667531]; SRSF3 (BioGRID) [PMID 29511261]; SSB (BioGRID) [PMID 29511261]; SSBP1 (BioGRID) [PMID 25582440, 33961781]; STK32C (BioGRID) [PMID 33961781]; STX11 (BioGRID) [PMID 33961781]; TAF15 (BioGRID) [PMID 29511261]; TBC1D32 (BioGRID) [PMID 32060556]; TEC (IntAct/BioGRID) [PMID 32707033]; TESPA1 (IntAct/BioGRID) [PMID 26186194, 28514442]; TFDP3 (IntAct/BioGRID) [PMID 26186194, 28514442]; TFPT (BioGRID) [PMID 33961781].
KCMF1 interacts with TFRC (BioGRID) [PMID 34709727]; TGFB1 (BioGRID) [PMID 27684187]; TJP2 (BioGRID) [PMID 22863883]; TMEM266 (IntAct/BioGRID) [PMID 28514442, 33961781]; TMPRSS11B (BioGRID) [PMID 34709727]; TOP1 (BioGRID) [PMID 29511261]; TOP3B (BioGRID) [PMID 34709727]; TRIM25 (BioGRID) [PMID 29117863]; TRIM67 (BioGRID) [PMID 36215168]; TRMU (BioGRID) [PMID 33961781]; TXNL1 (BioGRID) [PMID 22863883]; UBC (BioGRID) [PMID 17550899]; UBE2A (BioGRID) [PMID 25582440]; UBE2B (BioGRID) [PMID 25582440]; UBE2D2 (BioGRID) [PMID 15581609]; UBR4 (IntAct/BioGRID) [PMID 22863883, 25582440, 26186194, 26344197, 28514442, 29511261 and 2 more]; UCHL5 (BioGRID) [PMID 22863883]; UPP1 (BioGRID) [PMID 33961781]; VCP (BioGRID) [PMID 23383273, 29540532]; VEGFD (IntAct/BioGRID) [PMID 26186194, 28514442, 33961781]; VWA5A (IntAct/BioGRID) [PMID 28514442]; WDHD1 (BioGRID) [PMID 29511261]; WDR26 (BioGRID) [PMID 22863883]; WDR77 (BioGRID) [PMID 33961781]; WDR83 (BioGRID) [PMID 29511261].
KCMF1 interacts with XPO1 (BioGRID) [PMID 26673895]; ZNF668 (BioGRID) [PMID 29511261]; ZRANB1 (BioGRID) [PMID 33853758].
KCMF1 is in a complex with UBE2A (CORUM) [PMID 25582440]; UBR4 (CORUM) [PMID 25582440].